Organism: Homo sapiens
Source: MSigDB 2026.2.Hs, Human Phenotype Ontology

Members (141):
INVS, HSD11B1, ALG12, CACNA1S, POR, RYR1, AQP2, TBX19, CTNS, SERPINA6, GATM, H6PD, STAR, PAX2, DZIP1L, IL36RN, CDH23, SLC2A1, ATIC, TXNRD2, LYST, SLC4A2, PIEZO1, TBK1, IRF4,
FXYD2, SLC5A1, SCN4A, AVPR2, KCNJ5, CYP17A1, CRELD1, NR3C2, WNK1, NHEJ1, SLC26A3, HSD3B2, UNC45A, KCNJ1, GABRA3, PBX1, ELP1, BSND, FGFR1, SEC61A1, SLC12A3, KCNE3, CD4, NDUFAF6, SLC4A4,
HSD11B2, AIP, CLCNKB, CTNNB1, KLHL3, ABCB6, LPIN1, ARNT2, ALG8, WNK4, SETD2, KCNJ2, NUP214, PLVAP, AP1S3, CLDN10, MT-CO3, TICAM1, RRAGD, SLC2A2, SPINK5, DEF6, CYP11B1, SLC34A1, CACNA1D,
SCNN1B, NNT, CYP11A1, TRAF3, USP8, MAGED2, SLC30A9, SCNN1G, SARS2, MRAP, CA12, MC2R, SAMD9, TERT, ZNRF3, OCRL, MT-CO1, TP53, GEMIN4, EIF2AK3, ALAD, DSG1, NFKB2, SLC4A1, NDUFB8,
CYP11B2, INSR, TDP2, KCNJ18, TLR3, ATP6V0A4, CA5A, PRF1, PRKAR1A, CLCN2, KCNJ10, ASL, NR3C1, SCNN1A, PKHD1, OBSCN, CLCNKA, GCSH, EHHADH, OAS2, PKD2, UNC93B1, TSFM, HMBS, POLG2,
CASR, CPOX, ALDOA, SLC12A1, SLC9A3, ATP1A1, SMAD4, FOCAD, SYK, CUL3, PPOX, CDKN2A, KCNN4, NR0B1, BMPR1A, ATP6V1B1

Gene list: HP_ABNORMAL_CIRCULATING_MONOVALENT_INORGANIC_CATION_CONCENTRATION
Abnormal circulating monovalent inorganic cation concentration. Any deviation from the normal concentration of monovalent inorganic cation in the blood circulation. []
Exact source: HP:0010930
